LINC01614
Homo sapiens, Enrichr library lncHUB lncRNA Co-Expression

Set type: genes whose expression correlates most with the named gene across public RNA-seq samples
Resource: https://amp.pharm.mssm.edu/lnchub/

Genes (100):
- ADAM12 (ADAM metallopeptidase domain 12)
- ADAMTS12 (ADAM metallopeptidase with thrombospondin type 1 motif 12)
- ADAMTS2 (ADAM metallopeptidase with thrombospondin type 1 motif 2)
- AEBP1 (AE binding protein 1)
- ALDH1L2 (aldehyde dehydrogenase 1 family member L2)
- ANTXR1 (ANTXR cell adhesion molecule 1)
- ARF4 (ARF GTPase 4)
- ASPN (asporin)
- BGN (biglycan)
- C1QTNF6 (C1q and TNF related 6)
- CALHM5 (calcium homeostasis modulator family member 5)
- CALU (calumenin)
- CCN4 (cellular communication network factor 4)
- CDH11 (cadherin 11)
- CERCAM (cerebral endothelial cell adhesion molecule)
- CHSY3 (chondroitin sulfate synthase 3)
- CILP (cartilage intermediate layer protein)
- CMTM3 (CKLF like MARVEL transmembrane domain containing 3)
- COL10A1 (collagen type X alpha 1 chain)
- COL11A1 (collagen type XI alpha 1 chain)
- COL12A1 (collagen type XII alpha 1 chain)
- COL1A1 (collagen type I alpha 1 chain)
- COL1A2 (collagen type I alpha 2 chain)
- COL3A1 (collagen type III alpha 1 chain)
- COL5A1 (collagen type V alpha 1 chain)
- COL5A2 (collagen type V alpha 2 chain)
- COL6A1 (collagen type VI alpha 1 chain)
- COL6A2 (collagen type VI alpha 2 chain)
- COL6A3 (collagen type VI alpha 3 chain)
- COL8A1 (collagen type VIII alpha 1 chain)
- COL8A2 (collagen type VIII alpha 2 chain)
- COMP (cartilage oligomeric matrix protein)
- CORIN (corin, serine peptidase)
- CSGALNACT2 (chondroitin sulfate N-acetylgalactosaminyltransferase 2)
- CTHRC1 (collagen triple helix repeat containing 1)
- DACT1 (dishevelled binding antagonist of beta catenin 1)
- DIRC1 (disrupted in renal carcinoma 1)
- ENAH (ENAH actin regulator)
- FAM114A1 (family with sequence similarity 114 member A1)
- FAP (fibroblast activation protein alpha)
- FBN1 (fibrillin 1)
- FGF14 (fibroblast growth factor 14)
- FN1 (fibronectin 1)
- FPR3 (formyl peptide receptor 3)
- GALNT10 (polypeptide N-acetylgalactosaminyltransferase 10)
- GLT8D2 (glycosyltransferase 8 domain containing 2)
- GPX8 (glutathione peroxidase 8 (putative))
- GXYLT2 (glucoside xylosyltransferase 2)
- INHBA (inhibin subunit beta A)
- ITGA11 (integrin subunit alpha 11)
- ITGB1 (integrin subunit beta 1)
- ITGB5 (integrin subunit beta 5)
- ITGBL1 (integrin subunit beta like 1)
- ITPRIPL2 (ITPRIP like 2)
- KIF26B (kinesin family member 26B)
- LMCD1 (LIM and cysteine rich domains 1)
- LOXL1 (lysyl oxidase like 1)
- LOXL2 (lysyl oxidase like 2)
- LRRC15 (leucine rich repeat containing 15)
- LUM (lumican)
- MATN3 (matrilin 3)
- MICAL2 (microtubule associated monooxygenase, calponin and LIM domain containing 2)
- MMP11 (matrix metallopeptidase 11)
- MMP14 (matrix metallopeptidase 14)
- MMP2 (matrix metallopeptidase 2)
- MRC2 (mannose receptor C-type 2)
- MXRA5 (matrix remodeling associated 5)
- NTMT2 (N-terminal Xaa-Pro-Lys N-methyltransferase 2)
- NUAK1 (NUAK family kinase 1)
- OLFML2B (olfactomedin like 2B)
- OMD (osteomodulin)
- P4HA3 (prolyl 4-hydroxylase subunit alpha 3)
- PDGFRB (platelet derived growth factor receptor beta)
- PLXDC2 (plexin domain containing 2)
- PODNL1 (podocan like 1)
- POSTN (periostin)
- PPEF1 (protein phosphatase with EF-hand domain 1)
- PRRC1 (proline rich coiled-coil 1)
- PRRX1 (paired related homeobox 1)
- PXDN (peroxidasin)
- RCN3 (reticulocalbin 3)
- SEC24D (SEC24 homolog D, COPII component)
- SEC31A (SEC31 homolog A, COPII component)
- SFRP2 (secreted frizzled related protein 2)
- SH3PXD2B (SH3 and PX domains 2B)
- SLC35D4 (solute carrier family 35 member D4)
- SPARC (secreted protein acidic and cysteine rich)
- SPOPL (speckle type BTB/POZ protein like)
- SRPX2 (sushi repeat containing protein X-linked 2)
- SULF1 (sulfatase 1)
- THBS1 (thrombospondin 1)
- THBS2 (thrombospondin 2)
- TIMP3 (TIMP metallopeptidase inhibitor 3)
- TPBG (trophoblast glycoprotein)
- TPM4 (tropomyosin 4)
- TRPS1 (transcriptional repressor GATA binding 1)
- UBTD2 (ubiquitin domain containing 2)
- VCAN (versican)
- YIPF5 (Yip1 domain family member 5)
- ZNF469 (zinc finger protein 469)
